Disease: Synovial Chondromatosis
Species: Rattus norvegicus
Database: Rat Genome Database disease ontology annotations
Description: Rare, benign, chronic, progressive metaplasia in which cartilage is formed in the synovial membranes of joints, tendon sheaths, or bursae. Some of the metaplastic foci can become detached producing loose bodies. When the loose bodies undergo secondary calcification, the condition is called synovial osteochondromatosis.
Identifier: DOID:9001695
Synonyms: Henderson Jones Syndrome; Reichel's Syndrome; Reichels Syndrome; Reichel Syndrome; Synovial Chondromatoses; Synovial Chondrometaplasia
Parent terms: is a arthropathy
Evidence codes: ISO sequence orthology

Genes annotated directly (1):
- Col2a1 (collagen type II alpha 1 chain): ISO from ClinVar PMID:16755660
